# extension of a leading process involved in cell motility in cerebral cortex radial glia guided migration

Organism: Canis lupus familiaris
Source: Gene Ontology annotations
Aspect: biological process
Evidence codes: IEA electronic annotation

The rearrangements of the microtubule cytoskeleton that result in the extension of a leading process, where this process is involved in the movement of cells along radial glial cells.

Genes annotated directly (1):
- SRGAP2 (SLIT-ROBO Rho GTPase activating protein 2): involved in, IEA

Identifier: GO:0021816
Parent terms: is a modulation of microtubule cytoskeleton involved in cerebral cortex radial glia guided migration; is a pseudopodium assembly
